CYSTM1
Homo sapiens, miEAA, miRTarBase mature

microRNAs (5):
hsa-let-7b-5p, hsa-miR-183-3p, hsa-miR-374b-5p, hsa-miR-4680-3p, hsa-miR-484
